Set: Impaired Embryo Implantation MP:0001729
Species: Mus musculus
Database: Enrichr library MGI Mammalian Phenotype Level 4 2024
Set type: genes associated with a phenotype
Resource: http://www.informatics.jax.org/

Genes (16):
Adamts1, Adcyap1, C3, Cfap276, Csf1, Ghr, Greb1, Il11ra1, Kdm3b, Lpar3, Mmachc, Mrc1, Nos3, Per1, Ptpn11, Rybp
